Endotoxemia
Homo sapiens, Harmonizome dataset CTD Gene-Disease Associations

Link: http://ctdbase.org/detail.go?type=disease&acc=MESH:D019446
Set type: disease
Association: gene-disease associations by manual literature curation
Measurement: association by literature curation

Genes (102):
- SOD2 (superoxide dismutase 2)
- ALOX5 (arachidonate 5-lipoxygenase)
- OTC (ornithine transcarbamylase)
- HSPA9 (heat shock protein family A (Hsp70) member 9)
- CPS1 (carbamoyl-phosphate synthase 1)
- ATP5F1A (ATP synthase F1 subunit alpha)
- HSPD1 (heat shock protein family D (Hsp60) member 1)
- NOS2 (nitric oxide synthase 2)
- IL6 (interleukin 6)
- TNF (tumor necrosis factor)
- NFKBIA (NFKB inhibitor alpha)
- RELA (RELA proto-oncogene, NF-kB subunit)
- IL1B (interleukin 1 beta)
- ICAM1 (intercellular adhesion molecule 1)
- SELE (selectin E)
- CXCL10 (C-X-C motif chemokine ligand 10)
- MPO (myeloperoxidase)
- NOS3 (nitric oxide synthase 3)
- PTGS2 (prostaglandin-endoperoxide synthase 2)
- IFNG (interferon gamma)
- CCL3 (C-C motif chemokine ligand 3)
- CXCL8 (C-X-C motif chemokine ligand 8)
- TIMP1 (TIMP metallopeptidase inhibitor 1)
- NFKB1 (nuclear factor kappa B subunit 1)
- STAT1 (signal transducer and activator of transcription 1)
- VCAM1 (vascular cell adhesion molecule 1)
- CCL2 (C-C motif chemokine ligand 2)
- TGFB1 (transforming growth factor beta 1)
- VEGFA (vascular endothelial growth factor A)
- MAPK3 (mitogen-activated protein kinase 3)
- CXCL1 (C-X-C motif chemokine ligand 1)
- NOS1 (nitric oxide synthase 1)
- CXCL2 (C-X-C motif chemokine ligand 2)
- CAT (catalase)
- MAPK1 (mitogen-activated protein kinase 1)
- HMGB1 (high mobility group box 1)
- IL10 (interleukin 10)
- AKT1 (AKT serine/threonine kinase 1)
- TLR4 (toll like receptor 4)
- SELP (selectin P)
- NFE2L2 (NFE2 like bZIP transcription factor 2)
- STAT3 (signal transducer and activator of transcription 3)
- MMP9 (matrix metallopeptidase 9)
- HSPA1A (heat shock protein family A (Hsp70) member 1A)
- PPARG (peroxisome proliferator activated receptor gamma)
- IRS1 (insulin receptor substrate 1)
- IL12B (interleukin 12B)
- NCF1 (neutrophil cytosolic factor 1)
- IL4 (interleukin 4)
- IKBKB (inhibitor of nuclear factor kappa B kinase subunit beta)
- HMOX1 (heme oxygenase 1)
- FABP4 (fatty acid binding protein 4)
- LEP (leptin)
- CEBPA (CCAAT enhancer binding protein alpha)
- SOD1 (superoxide dismutase 1)
- ABCA1 (ATP binding cassette subfamily A member 1)
- GSTT1 (glutathione S-transferase theta 1)
- FOS (Fos proto-oncogene, AP-1 transcription factor subunit)
- PLAT (plasminogen activator, tissue type)
- BAD (BCL2 associated agonist of cell death)
- ALB (albumin)
- NQO1 (NAD(P)H quinone dehydrogenase 1)
- EDN1 (endothelin 1)
- FASN (fatty acid synthase)
- HSPB1 (heat shock protein family B (small) member 1)
- IGF1 (insulin like growth factor 1)
- CD40 (CD40 molecule)
- PRKCB (protein kinase C beta)
- PPARA (peroxisome proliferator activated receptor alpha)
- AGT (angiotensinogen)
- CYBB (cytochrome b-245 beta chain)
- CHUK (component of inhibitor of nuclear factor kappa B kinase complex)
- JUN (Jun proto-oncogene, AP-1 transcription factor subunit)
- CASP3 (caspase 3)
- MAPK14 (mitogen-activated protein kinase 14)
- SLC2A4 (solute carrier family 2 member 4)
- IL1RN (interleukin 1 receptor antagonist)
- PCK1 (phosphoenolpyruvate carboxykinase 1)
- LBP (lipopolysaccharide binding protein)
- MMP3 (matrix metallopeptidase 3)
- CDKN1A (cyclin dependent kinase inhibitor 1A)
- PECAM1 (platelet and endothelial cell adhesion molecule 1)
- IGFBP3 (insulin like growth factor binding protein 3)
- ABCC2 (ATP binding cassette subfamily C member 2)
- LDLR (low density lipoprotein receptor)
- FSHB (follicle stimulating hormone subunit beta)
- MMP1 (matrix metallopeptidase 1)
- CD36 (CD36 molecule (CD36 blood group))
- HIF1A (hypoxia inducible factor 1 subunit alpha)
- IL18 (interleukin 18)
- HNF4A (hepatocyte nuclear factor 4 alpha)
- ABCC3 (ATP binding cassette subfamily C member 3)
- XDH (xanthine dehydrogenase)
- CLU (clusterin)
- TFRC (transferrin receptor)
- CEBPB (CCAAT enhancer binding protein beta)
- PPARGC1A (PPARG coactivator 1 alpha)
- ADIPOQ (adiponectin, C1Q and collagen domain containing)
- STAR (steroidogenic acute regulatory protein)
- CASP4 (caspase 4)
- DDIT3 (DNA damage inducible transcript 3)
- TH (tyrosine hydroxylase)
